Organism: Mus musculus
Source: TFLink, small- and large-scale evidence

Targets (79):
- Mink1 (misshapen-like kinase 1 (zebrafish))
- Prtg (protogenin)
- Mtnd6
- Cacng1 (calcium channel, voltage-dependent, gamma subunit 1)
- Tle6 (transducin-like enhancer of split 6)
- Mycl (Mycl proto-oncogene, bHLH transcription factor)
- Pmf1 (polyamine-modulated factor 1)
- Cacna1s (calcium channel, voltage-dependent, L type, alpha 1S subunit)
- Gm10717
- Jph4 (junctophilin 4)
- Defb1 (defensin beta 1)
- Lsg1 (large 60S subunit nuclear export GTPase 1)
- Aqp7 (aquaporin 7)
- Snrpf (small nuclear ribonucleoprotein polypeptide F)
- Gm10722
- Gm10719
- Gm10801
- Sh3bp1 (SH3-domain binding protein 1)
- Gm21738
- Clxn (calaxin)
- Diaph1 (diaphanous related formin 1)
- Mtnd5
- Elobl (elongin B-like)
- Psmg4 (proteasome (prosome, macropain) assembly chaperone 4)
- Rbm8a (RNA binding motif protein 8a)
- Mroh2a (maestro heat-like repeat family member 2A)
- Pdxp (pyridoxal (pyridoxine, vitamin B6) phosphatase)
- Cit (citron)
- Srrt (serrate RNA effector molecule homolog (Arabidopsis))
- Or8b39 (olfactory receptor family 8 subfamily B member 39)
- Ecscr (endothelial cell surface expressed chemotaxis and apoptosis regulator)
- Hap1 (huntingtin-associated protein 1)
- Rpl24 (ribosomal protein L24)
- Sfi1 (Sfi1 homolog, spindle assembly associated (yeast))
- Tm9sf4 (transmembrane 9 superfamily member 4)
- Hormad1 (HORMA domain containing 1)
- Klc2 (kinesin light chain 2)
- Hspb6 (heat shock protein family B (small) member 6)
- Gm10718
- Tns2 (tensin 2)
- Atp6v0d2 (ATPase, H+ transporting, lysosomal V0 subunit D2)
- Gm11168
- Gnat2 (G protein subunit alpha transducin 2)
- Matn4 (matrilin 4)
- Serpinb8 (serine (or cysteine) peptidase inhibitor, clade B, member 8)
- Cep128 (centrosomal protein 128)
- Rpl3 (ribosomal protein L3)
- Spata31e2 (spermatogenesis associated 31 subfamily E member 2)
- Glis3 (GLIS family zinc finger 3)
- Arap1 (ArfGAP with RhoGAP domain, ankyrin repeat and PH domain 1)
- Rbms2 (RNA binding motif, single stranded interacting protein 2)
- Plekhh3 (pleckstrin homology, MyTH4 and FERM domain containing H3)
- Ch25h (cholesterol 25-hydroxylase)
- Ankrd24 (ankyrin repeat domain 24)
- Gm10720
- Nat10 (N-acetyltransferase 10)
- Spo11 (SPO11 initiator of meiotic double stranded breaks)
- Mtus1 (mitochondrial tumor suppressor 1)
- Tbc1d31 (TBC1 domain family, member 31)
- Tent4b (terminal nucleotidyltransferase 4B)
- Hnrnpab (heterogeneous nuclear ribonucleoprotein A/B)
- Dux (double homeobox)
- Poglut2 (protein O-glucosyltransferase 2)
- Csnk1d (casein kinase 1, delta)
- Tcirg1 (T cell, immune regulator 1, ATPase, H+ transporting, lysosomal V0 protein A3)
- Dpm2 (dolichyl-phosphate mannosyltransferase subunit 2, regulatory)
- Mdm2 (MDM2 proto-oncogene)
- Proser3 (proline and serine rich 3)
- Calcrl (calcitonin receptor-like)
- Mical2 (microtubule associated monooxygenase, calponin and LIM domain containing 2)
- Slc10a4 (solute carrier family 10 (sodium/bile acid cotransporter family), member 4)
- Slc2a10 (solute carrier family 2 (facilitated glucose transporter), member 10)
- Lcn6 (lipocalin 6)
- BC034090 (cDNA sequence BC034090)
- Fli1 (Fli1 proto-oncogene, ETS transcription factor)
- Bivm (basic, immunoglobulin-like variable motif containing)
- Gm21083 (predicted gene, 21083)
- Sgsm1 (small G protein signaling modulator 1)
- Dgkq (diacylglycerol kinase, theta)

Transcription factor: Pml (promyelocytic leukemia)
